mmu-miR-155
Homo sapiens, miRecords validated targets

Validated targets (1):
- FOS (Fos proto-oncogene, AP-1 transcription factor subunit): PMID 21385848
